Relations of Homo sapiens TBL1Y in MSigDB transcription factor motif sets, through Pathway Commons

TBL1Y has its expression controlled by CEBPA; CEBPB; JUN; MAFG; MYC; MYOD1; NFE2; NFE2L1; NFE2L2; PBX1; PTF1A; SRF; ZNF384.